Organism: Sus scrofa
Source: Gene Ontology annotations
Aspect: biological process
Evidence codes: IEA electronic annotation

Genes annotated directly (1):
- TTK (TTK protein kinase): involved in, IEA

Further genes annotated to more specific terms (24):
- ATM (ATM serine/threonine kinase)
- BIRC5 (baculoviral IAP repeat containing 5)
- BUB1 (BUB1 mitotic checkpoint serine/threonine kinase)
- BUB1B (BUB1 mitotic checkpoint serine/threonine kinase B)
- BUB3 (BUB3 mitotic checkpoint protein)
- CHFR (checkpoint with forkhead and ring finger domains)
- FBXO5 (F-box protein 5)
- HASPIN (histone H3 associated protein kinase)
- IK (IK cytokine)
- KLHL22 (kelch like family member 22)
- MAD1L1 (mitotic arrest deficient 1 like 1)
- MAD2L1 (mitotic arrest deficient 2 like 1)
- MOS (MOS proto-oncogene, serine/threonine kinase)
- PLK1 (polo like kinase 1)
- PRODH2 (proline dehydrogenase 2)
- RAD21 (RAD21 cohesin complex component)
- SPDL1 (spindle apparatus coiled-coil protein 1)
- TEX14 (testis expressed 14, intercellular bridge forming factor)
- TRIP13 (thyroid hormone receptor interactor 13)
- USP44 (ubiquitin specific peptidase 44)
- ZNF207 (zinc finger protein 207)
- ZW10 (zw10 kinetochore protein)
- ZWILCH (zwilch kinetochore protein)
- ZWINT (ZW10 interacting kinetochore protein)

GO term: negative regulation of metaphase/anaphase transition of cell cycle
Any process that stops, prevents or reduces the frequency, rate or extent of metaphase/anaphase transition of cell cycle.
Identifier: GO:1902100
Synonyms: down regulation of metaphase/anaphase transition of cell cycle; down-regulation of metaphase/anaphase transition of cell cycle; downregulation of metaphase/anaphase transition of cell cycle
Parent terms: is a negative regulation of cell cycle phase transition; is a regulation of metaphase/anaphase transition of cell cycle
Regulates: negatively regulates metaphase/anaphase transition of cell cycle
Child terms with annotated genes: negative regulation of mitotic metaphase/anaphase transition (22); negative regulation of metaphase/anaphase transition of meiotic cell cycle (2)
